microRNA set: glucose-6-phosphate isomerase activity (GO:0004347)
Species: Mus musculus
Database: miEAA, GO Annotations indirect mature

microRNAs (12):
mmu-miR-127-3p, mmu-miR-129-1-3p, mmu-miR-129-2-3p, mmu-miR-1896, mmu-miR-3071-5p, mmu-miR-329-3p, mmu-miR-3473c, mmu-miR-362-3p, mmu-miR-384-3p, mmu-miR-5119, mmu-miR-582-3p, mmu-miR-717
